# abnormal ciliary body morphology

Organism: Mus musculus (genes given as human orthologs)
Source: Harmonizome dataset MPO Gene-Phenotype Associations
Set type: phenotype
Association: gene-phenotype associations from phenotyping studies of knockout mice
Measurement: association by various assays depending on phenotype

any structural anomaly of the thickened portion of the vascular tunic, which lies between the choroid and the iris (Mammalian Phenotype Ontology, MP_0005099)

Genes (17):
- SPARC (secreted protein acidic and cysteine rich)
- GAS1 (growth arrest specific 1)
- FOXF2 (forkhead box F2)
- SPNS2 (SPNS lysolipid transporter 2, sphingosine-1-phosphate)
- TCF7L1 (transcription factor 7 like 1)
- NECTIN3 (nectin cell adhesion molecule 3)
- FOXC1 (forkhead box C1)
- FBXO47 (F-box protein 47)
- NECTIN1 (nectin cell adhesion molecule 1)
- CPAP (centrosome assembly and centriole elongation protein)
- LGR4 (leucine rich repeat containing G protein-coupled receptor 4)
- ATF4 (activating transcription factor 4)
- PXDN (peroxidasin)
- MAB21L1 (mab-21 like 1)
- LMX1B (LIM homeobox transcription factor 1 beta)
- FOXE3 (forkhead box E3)
- MITF (melanocyte inducing transcription factor)

Link: http://www.informatics.jax.org/searches/Phat.cgi?id=MP:0005099
